abnormal kidney epithelial cell primary cilium morphology
Mus musculus (genes given as human orthologs), Harmonizome dataset MPO Gene-Phenotype Associations

any structural anomaly of the single non-motile cilium of a kidney epithelial cell that projects into the luminal space of the tubules and ducts where it is thought to act as a flow sensor (Mammalian Phenotype Ontology, MP_0011065)

Link: http://www.informatics.jax.org/searches/Phat.cgi?id=MP:0011065
Set type: phenotype
Association: gene-phenotype associations from phenotyping studies of knockout mice
Measurement: association by various assays depending on phenotype

Genes (12):
NPHP3, ALMS1, TMEM67, IFT88, GLIS3, WWTR1, B9D1, MKS1, PKD1, PKHD1, BBS4, INPP5E
